Organism: Homo sapiens
Source: Harmonizome dataset PFOCR Pathway Figure Associations 2023
Set type: pathway

Genes (7):
PML PLK2 MDM2 BAX ID4 MYC E2F1

Gene set: PMC3035360__F1
Synthetic view of the p53 pathway (Pathway Figure Optical Character Recognition, )
Study: PMC3035360
Link: https://pfocr.wikipathways.org/figures/PMC3035360__F1.html
